mitomycin
Homo sapiens, Harmonizome dataset GeneRIF Biological Term Annotations

Set type: biological term
Association: gene-biological term associations from literature-supported statements describing functions of genes
Measurement: association by literature curation

Genes (19):
BAK1, TP53, BRIP1, RPS6KB1, BRCA2, FANCI, IDO1, ATR, POLN, FANCD2, MCM9, RNF113A, FANCL, FANCA, RAD51, BIRC5, BRCA1, BAD, TNFRSF10B
